Organism: Rattus norvegicus
Source: Gene Ontology annotations
Aspect: biological process
Further genes annotated only to more specific terms: 709
Evidence codes: IBA biological aspect of ancestor; IDA direct assay; IEA electronic annotation; IMP mutant phenotype; ISO sequence orthology; ISS sequence or structural similarity

Genes annotated directly (13):
- Aifm1 (apoptosis inducing factor, mitochondria associated 1): involved in, IEA
- Atg7 (autophagy related 7): involved in, IMP PMID:25639566
- Bnip3 (BCL2 interacting protein 3): involved in, ISS; IEA; ISO
- Htatip2 (HIV-1 Tat interactive protein 2): acts upstream of or within, ISO | involved in, IBA
- Lrrk2 (leucine-rich repeat kinase 2): involved in, IEA; ISO
- Map3k20 (mitogen-activated protein kinase kinase kinase 20): acts upstream of, ISS; ISO
- Ntrk1 (neurotrophic receptor tyrosine kinase 1): involved in, IDA PMID:20811452
- Pou4f2 (POU class 4 homeobox 2): involved in, ISS; ISO
- Rest (RE1-silencing transcription factor): involved in, IMP PMID:12657670
- Ripk1 (receptor interacting serine/threonine kinase 1): involved in, IEA; ISO
- Sarm1 (sterile alpha and TIR motif containing 1): involved in, ISS; IEA; ISO
- Tnf (tumor necrosis factor): involved in, IEA; ISO
- Tsc22d1 (TSC22 domain family, member 1): acts upstream of, ISS; ISO

Genes annotated directly: acts upstream of or within, ISO (5):
- Bmp4 (bone morphogenetic protein 4)
- Cdkn1a (cyclin-dependent kinase inhibitor 1A)
- Mycn (MYCN proto-oncogene, bHLH transcription factor)
- Rarb (retinoic acid receptor, beta)
- Rarg (retinoic acid receptor, gamma)

GO term: positive regulation of programmed cell death
Any process that activates or increases the frequency, rate or extent of programmed cell death, cell death resulting from activation of endogenous cellular processes.
Identifier: GO:0043068
Synonyms: up regulation of programmed cell death; up-regulation of programmed cell death; upregulation of programmed cell death
Parent terms: is a regulation of programmed cell death; is a positive regulation of cellular process
Regulates: positively regulates programmed cell death
Child terms with annotated genes: induction of programmed cell death (1); positive regulation of apoptotic process (701); positive regulation of retinal cell programmed cell death (1); positive regulation of programmed necrotic cell death (13); positive regulation of ferroptosis (12); positive regulation of hydrogen peroxide-mediated programmed cell death (8); positive regulation of autophagic cell death (1)
